Organism: Sus scrofa
Source: Gene Ontology annotations
Aspect: biological process
Evidence codes: IEA electronic annotation

Genes annotated directly (1):
- FAR1 (fatty acyl-CoA reductase 1): involved in, IEA

Further genes annotated to more specific terms (40):
ALOX15, ELOVL1, OXCT1, NUDT19, DBT, NUDT7, DLD, HSD17B4, DPEP1, DPEP2, LYPLA2, BCKDHB, DGAT1, ALOX15B, ALDH3A2, ACAT1, FITM2, ALOX12, GCDH, THEM5, HMGCL, ABCD1, HMGCLL1, ELOVL7, PTGR1,
GGT5, ALOX5, ACSL1, ELOVL4, PECR, ACSL5, MMUT, ELOVL3, ABHD16A, ACSL4, FAR2, NUDT8, ELOVL6, BCKDHA, ELOVL5

GO term: fatty acid derivative metabolic process
The chemical reactions and pathways involving fatty acid derivative.
Identifier: GO:1901568
Synonyms: fatty acid derivative metabolism
Parent terms: is a lipid metabolic process
Child terms with annotated genes: wax metabolic process (2); fatty-acyl-CoA metabolic process (26); leukotriene B4 metabolic process (1); fatty acid derivative catabolic process (12); fatty acid derivative biosynthetic process (19); leukotriene A4 metabolic process (2); fatty alcohol metabolic process (2); lipoxin A4 metabolic process (4); lipoxin B4 metabolic process (1)
